Organism: Homo sapiens
Source: GeneSigDB
Tissue: Head and Neck Cancer
Study organism: Human
Platform: Custom cDNA Array
Source paper: PMID 16489042, SuppTable1a1

Genes (318):
ITPR2, FBXL15, EXPH5, TRGC1, COBLL1, PLSCR1, PALM2AKAP2, GABARAP, PDZK1IP1, KRT2, CITED2, EMP1, OR1G1, ASPRV1, JMJD7-PLA2G4B, SPIB, STXBP1, E2F5, PLCXD1, KRT23, MORC1, JAK1, PPP6R1, SACK1D, ALOX12B,
OAS1, ATAD3B, FGFBP1, CCNB2, ACTR3, MAST4, PPP2CB, SERPINB2, IDI1, ID3, POU4F3, ABLIM1, LLGL2, DSG3, PYY2, HPCAL1, ETFRF1, BACH1, SULT2B1, COX7B, TMEM138, FLG, FOS, SRP19, ZNF326,
CCDC73, REXO1, STATH, RCAN1, LCN2, NHERF1, PDE4DIP, GBP2, NDEL1, RAB9B, SLC7A1, RASSF8, MPZL2, RAB11FIP1, NUF2, PRR4, STK24, FOXO4, DEFB4A, CDK17, KCNV1, MKNK2, PTK6, PI3, GBE1,
MYO19, IFFO2, ANXA1, KCNJ3, PLA2R1, FBXO8, CHCHD3, CAPSL, S100A9, KGD4, SPTBN4, SDCBP2, PPIG, DMKN, PARVB, URGCP, NDUFV3, NFKBIZ, KLHL21, HAUS5, KDM2B, ETFA, CLDN7, AKR1B10, SSH2,
HERC6, MAP2K5, LCE3D, SYCP1, MALL, LYPD5, SEMA4D, DNAH11, RAB25, KLK7, POF1B, TGM3, NCOA7, WNT3, CDC50B, LAMP3, PCBP1, DDC, SDCCAG8, GALNT12, OAS3, KRT16, CLTC, SIM1, RAD17,
EMP2, PDXK, AC008074.1, PAPOLA, AZIN2, SMG1, IFT88, CRH, EPS8L1, TST, AL021546.1, ZNF185, SPRR3, ELF3, HSD3B1, PITRM1, PGLYRP2, IL22RA1, TPP2, SMC5, ARK2N, HEMGN, CNFN, TVP23B, TMEM54,
NFATC2, CBX5, PRKCI, CRCT1, KLK5, TMT1A, KRT80, MAL2, SOX5, TAPBP, CSTB, SLC35A1, SENP7, CD40, CLDN5, CD55, PTPRC, APOL1, SOX4, CFAP61, CLEC16A, EPSTI1, GPSM1, TNNI3K, VSIG10L,
AQP3, SDC1, SERPINB7, PTGES2, S100A7, EPHX3, RAB6A, TMEM68, DENND2D, CEND1, OPRPN, PODNL1, DRC1, RALBP1, HPS3, PPL, ACSL4, GYPA, THBD, TYMP, S100A12, LYPD3, KLK11, TGM1, MTUS1,
RFX7, ZNF599, S100A8, PCNT, OBSL1, KCNAB1, MAP7, MOB4, MAPK6, ATF7, AVEN, GRAMD1B, HDAC3, PPIL2, FBXL18, INO80B, MACROH2A1, ELMO1, SLC6A12, IFI44L, TRIM22, ANXA11, RASAL1, TOM1L1, IFI6,
MPPE1, ZNF852, KLK10, DDX3X, TOM1L2, WEE1, TMPRSS11E, FBXO28, SPAG17, DLK1, SERPINB13, PPP2R2A, PAGR1, ARL14, CCT8, DEFB103B, FYRD1, EPOR, S100A16, RABGGTA, DSC2, MDK, CBR3, MUCL1, CORO1A,
LRRC1, TMEM45B, FAM216A, DHX57, SLC30A10, ID1, NRCAM, SMARCC1, ARHGAP6, KRTAP4-11, IFIT1, METTL21A, ETS2, NAPRT, Z83826.1, PHACTR1, HAS3, SPINK5, TIMM8B, DBI, PLAAT4, ELMOD1, DUOX1, SP3, RAB3D,
TFAP4, SCG5, HOPX, EXD3, ZMYND8, DEFB1, PLK2, OSBP2, NDUFA12, NIF3L1, IVL, CMPK2, STMN1, SYCE1L, TRIM29, TYROBP, PRKAB2, VWF, SLAMF7, NTRK2, PSD3, PPIF, GDPD3, ZNF233, KRT6B,
SPINT1, SPINK7, SPRR1A, RAB10, TMEM40, ATG14, PLB1, UBC, ABCA8, SLPI, ZDHHC13, COPG1, TACSTD2, CDV3, YJU2B, ABCA3, MREG, TP63

Signature: HeadandNeck_Roepman06_396genes
Supplementary Table S1a Predictive genes showing negative correlation with lymph node metastasis
